GO term: negative regulation of neuron projection regeneration
Species: Mus musculus
Database: Gene Ontology annotations
Description: Any process that stops, prevents, or reduces the frequency, rate or extent of neuron projection regeneration, the regrowth of neuronal processes such as axons or dendrites following their loss or damage.
Identifier: GO:0070571
Parent terms: is a negative regulation of neuron projection development; is a negative regulation of response to stimulus; is a negative regulation of developmental process; is a regulation of neuron projection regeneration
Regulates: negatively regulates neuron projection regeneration
Child terms with annotated genes: negative regulation of axon regeneration (18)
Aspect: biological process
Evidence codes: IEA electronic annotation; IGI genetic interaction; IMP mutant phenotype; ISO sequence orthology

Genes annotated directly (5):
- Map4k4 (mitogen-activated protein kinase kinase kinase kinase 4): involved in, ISO
- Diaph1 (diaphanous related formin 1): acts upstream of or within, IGI with Diaph2 PMID:23890216
- Thy1 (thymus cell antigen 1, theta): acts upstream of or within positive effect, ISO | involved in, IMP PMID:22479590; IEA
- Rtn4 (reticulon 4): involved in, ISO
- Diaph2 (diaphanous related formin 2): acts upstream of or within, IGI with Diaph1 PMID:23890216

Further genes annotated to more specific terms (17):
Tnr, Fignl2, Trpv1, Lrig2, Rtca, Pten, D130043K22Rik, Rgma, Cers2, Neo1, Rtn4rl1, Ptprs, Inpp5f, Kremen1, Rtn4r, Xylt1, Epha4
